Organism: Dictyostelium discoideum
Source: Gene Ontology annotations
Aspect: biological process
Evidence codes: IBA biological aspect of ancestor; ISS sequence or structural similarity

Genes annotated directly (1):
- taz (phospholipid/glycerol acyltransferase domain-containing protein): involved in, ISS; IBA

GO term: cardiolipin acyl-chain remodeling
Remodeling the acyl chains of premature (de novo synthesized) cardiolipin (1,3-bis(3-phosphatidyl)glycerol), through sequential deacylation and re-acylation reactions, to generate mature cardiolipin containing high-levels of unsaturated fatty acids.
Identifier: GO:0035965
Synonyms: cardiolipin acyl-chain remodelling
Parent terms: is a cardiolipin metabolic process
